Organism: Homo sapiens
Source: Harmonizome dataset Rummagene Transcription Factor Associations 2026
Set type: transcription factor
Association: gene-transcription factor associations from automated text-mining of biomedical literature
Measurement: association by text-mining

Genes (30):
- ATF5 (activating transcription factor 5)
- CREB3 (cAMP responsive element binding protein 3)
- HOXA10 (homeobox A10)
- HOXD1 (homeobox D1)
- NKX3-1 (NK3 homeobox 1)
- OTX2 (orthodenticle homeobox 2)
- SHOX2 (SHOX homeobox 2)
- TBX18 (T-box transcription factor 18)
- TEAD2 (TEA domain transcription factor 2)
- THAP1 (THAP domain containing 1)
- ZBTB24 (zinc finger and BTB domain containing 24)
- ZBTB3 (zinc finger and BTB domain containing 3)
- ZBTB43 (zinc finger and BTB domain containing 43)
- ZBTB9 (zinc finger and BTB domain containing 9)
- ZNF12 (zinc finger protein 12)
- ZNF133 (zinc finger protein 133)
- ZNF138 (zinc finger protein 138)
- ZNF146 (zinc finger protein 146)
- ZNF215 (zinc finger protein 215)
- ZNF257 (zinc finger protein 257)
- ZNF431 (zinc finger protein 431)
- ZNF436 (zinc finger protein 436)
- ZNF460 (zinc finger protein 460)
- ZNF583 (zinc finger protein 583)
- ZNF585B (zinc finger protein 585B)
- ZNF589 (zinc finger protein 589)
- ZNF761 (zinc finger protein 761)
- ZNF772 (zinc finger protein 772)
- ZNF775 (zinc finger protein 775)
- ZNF79 (zinc finger protein 79)

Gene list: PMC12310040-pone.0329226.s002.pdf-100-ZSCAN12_ZSCAN12
Study: PMC12310040
